Curated Gene Ontology annotations of one organism
Evidence codes: IPI physical interaction; ISS sequence or structural similarity

identical protein binding (molecular function, GO:0042802)
- ORF2 (Pro-secreted protein ORF2): enables, IPI with UniProtKB:Q9IVZ8 PMID:19622744

extracellular region (cellular component, GO:0005576)
- ORF2: located in, ISS

host cell Golgi apparatus (cellular component, GO:0044177)
- ORF2: located in, ISS

host cell cytoplasm (cellular component, GO:0030430)
- ORF1 (Non-structural polyprotein pORF1): located in, ISS
- ORF2: located in, ISS

host cell endoplasmic reticulum (cellular component, GO:0044165)
- ORF2: located in, ISS

host cell endoplasmic reticulum membrane (cellular component, GO:0044167)
- ORF3 (Protein ORF3): located in, ISS

host cell nucleus (cellular component, GO:0042025)
- ORF2: located in, ISS

host cell plasma membrane (cellular component, GO:0020002)
- ORF3: located in, ISS

host cell surface (cellular component, GO:0044228)
- ORF2: located in, ISS

Organism: Hepatitis E virus Ct1
